Gene set: Short Fibula MP:0002765
Species: Mus musculus
Database: Enrichr library MGI Mammalian Phenotype Level 4 2024
Set type: genes associated with a phenotype
Resource: http://www.informatics.jax.org/

Genes (20):
- Ror2 (receptor tyrosine kinase-like orphan receptor 2)
- Nppc (natriuretic peptide type C)
- Gli2 (GLI-Kruppel family member GLI2)
- Ihh (Indian hedgehog)
- Gdf5 (growth differentiation factor 5)
- Lnpk (lunapark, ER junction formation factor)
- Fgf9 (fibroblast growth factor 9)
- Vkorc1 (vitamin K epoxide reductase complex, subunit 1)
- Gli3 (GLI-Kruppel family member GLI3)
- Wnt7a (WNT family member 7A)
- Phex (phosphate regulating endopeptidase homolog, X-linked)
- Bpnt2 (3'(2'), 5'-bisphosphate nucleotidase 2)
- Ryk (receptor-like tyrosine kinase)
- Gpc6 (glypican 6)
- Prrx1 (paired related homeobox 1)
- Col2a1 (collagen, type II, alpha 1)
- Rspo2 (R-spondin 2)
- Smoc1 (SPARC related modular calcium binding 1)
- Ift172 (intraflagellar transport 172)
- Evc2 (EvC ciliary complex subunit 2)
